microRNA set: WP509 Nuclear Receptors
Species: Mus musculus
Database: miEAA, miRWalk Pathways mature

microRNAs (28):
- mmu-miR-324-3p
- mmu-miR-503-5p
- mmu-miR-340-5p
- mmu-miR-15a-5p
- mmu-miR-149-5p
- mmu-miR-433-3p
- mmu-miR-101a-3p
- mmu-miR-136-5p
- mmu-miR-134-5p
- mmu-miR-27a-3p
- mmu-miR-541-5p
- mmu-miR-181a-5p
- mmu-miR-297a-5p
- mmu-miR-9-5p
- mmu-miR-24-3p
- mmu-miR-425-5p
- mmu-miR-190a-5p
- mmu-miR-132-3p
- mmu-miR-26a-5p
- mmu-miR-7b-5p
- mmu-miR-30e-5p
- mmu-miR-142a-3p
- mmu-miR-17-5p
- mmu-let-7b-5p
- mmu-miR-362-5p
- mmu-miR-298-5p
- mmu-miR-126a-3p
- mmu-miR-96-5p
